Attachment of GPI anchor to uPAR
Homo sapiens, Harmonizome dataset Reactome Pathways

Link: http://www.reactome.org/PathwayBrowser/#/R-HSA-162791
Set type: pathway
Association: protein-pathway associations from curated pathways
Measurement: association by literature curation

Genes (7):
- PIGS (phosphatidylinositol glycan anchor biosynthesis class S)
- PIGK (phosphatidylinositol glycan anchor biosynthesis class K)
- PGAP1 (post-GPI attachment to proteins inositol deacylase 1)
- GPAA1 (glycosylphosphatidylinositol anchor attachment 1)
- PLAUR (plasminogen activator, urokinase receptor)
- PIGT (phosphatidylinositol glycan anchor biosynthesis class T)
- PIGU (phosphatidylinositol glycan anchor biosynthesis class U)
